Organism: Caenorhabditis elegans
Source: Alliance of Genome Resources disease annotations
Evidence codes: IEA electronic annotation

Associated genes (1):
- coq-8 (Atypical kinase coq-8, mitochondrial): implicated via orthology, IEA based on COQ8 (Sce), COQ8A (Hsa), Coq8 (Dme), Coq8a (Mmu)

Disease: primary coenzyme Q10 deficiency 4
A primary coenzyme Q10 deficiency that has material basis in an autosomal recessive mutation of the ADCK3 gene on chromosome 1q42.13.
Identifier: DOID:0070241
Synonyms: autosomal recessive ataxia due to ubiquinone deficiency; autosomal recessive cerebellar ataxia type 2; autosomal recessive spinocerebellar ataxia 9; COQ10D4; COQ8A-related condition; COQ8A-RELATED DISORDERS
Parent terms: is a coenzyme Q10 deficiency disease; is a autosomal recessive cerebellar ataxia
